Curated Gene Ontology annotations of one organism
Evidence codes: ISS sequence or structural similarity

extracellular region (cellular component, GO:0005576)
- A0A0B5ADV0 (Con-Ins Me1): located in, ISS

Organism: Conasprella memiae
